Organism: Homo sapiens
Source: Gene Ontology annotations
Aspect: biological process
Evidence codes: IDA direct assay

Genes annotated directly (1):
- XCL1 (X-C motif chemokine ligand 1): involved in, IDA PMID:18832695

GO term: positive regulation of granzyme A production
Any process that activates or increases the frequency, rate or extent of granzyme A production.
Identifier: GO:2000513
Parent terms: is a positive regulation of production of molecular mediator of immune response; is a regulation of granzyme A production
Regulates: positively regulates granzyme A production
